Set: EGR1 (part 3 of 4)
Species: Homo sapiens
Database: Harmonizome dataset ENCODE Transcription Factor Targets
Description: early growth response 1. The protein encoded by this gene belongs to the EGR family of C2H2-type zinc-finger proteins. It is a nuclear protein and functions as a transcriptional regulator. The products of target genes it activates are required for differentitation and mitogenesis. Studies suggest this is a cancer suppressor gene. [provided by RefSeq, Dec 2014] (NCBI Entrez Gene Database, 1958)
Link: http://www.ncbi.nlm.nih.gov/gene/1958
Set type: transcription factor
Association: target gene-transcription factor associations by binding of transcription factor near transcription start site of gene
Measurement: transcription factor DNA-binding by ChIP-seq

Genes, continued:
CDCA7, PPP1CA, PAX9, GPD2, SLC39A13, FRMD3, CTR9, PPCS, NAPB, GRHL2, IRGQ, SLC15A3, FAM131B, SZT2, GRK6, TBC1D9, MAPDA, STRA8, SMG5, GPER1, CD2AP, KIF26A, RAB40C, CACNA2D4, CCDC43,
CDC14B, PFDN5, PARP9, ANTXR1, BLOC1S3, GCNT2, PADI3, AZIN1, CSF1R, MT1X, ANKRD13D, ALAD, AKTIP, KLF5, KRCC1, MIR1282, LRIG2, EGFR, DBIL5P, MIR346, FRAT1, GRB14, POGK, COL23A1, ALS2CL,
CYB5R1, PDZD7, SNORD1C, KIF9, FBXL3, DIABLO, SACK1H, MIR762, JAZF1-AS1, ODAD2, ADCK5, LINC00239, CXorf65, MACROH2A1, PHETA1, SIX4, ATF2, CHPF, NKIRAS1, C8orf58, KCTD6, MSANTD2, GJA3, NOXA1, ENTPD4,
BTG1, RMND5A, SCNM1, ALOXE3, MIR155, GPC6, SYT5, NOCT, PUM1, SERPINE1, TAL1, PODXL2, SAXO2, HELB, MIR3178, RNF38, MYL6B, EIF2AK3, IL12A, IVNS1ABP, SOX11, PHF11, CEP72, IFT27, NRN1,
SMIM13, FASN, NMRK2, RAP2C, SPATA32, HELT, LCN10, QKI, GFPT1, LASP1, RRAGB, RBM6, SEC61A2, FADS3, ALG10B, CHSY3, ANKRD29, SPARC, MALAT1, RASA4CP, DUSP8, NMU, C2CD4C, L3HYPDH, PGK1,
CNOT10, GABBR2, FBXO5, IER5, RETSAT, MED10, ENO1, LSG1, PIK3IP1, ATP5MF-PTCD1, SLC35F6, PDE8A, SCAF1, AUTS2, CATSPERD, MANBAL, PDCD11, PUM3, BAZ2B, FKBP4, HOOK1, NEIL2, PAN3, IL27RA, NASP,
BCL2L11, ORC5, PAGR1, RXFP4, MIER3, AMPD2, RCOR3, MRPL36, ATG4D, RPS28, MISO1, STON1-GTF2A1L, PTGER3, C17orf75, MED16, SNORD12B, RNF5P1, KLK11, PACRG, RNF180, MTM1, IL17REL, CENPA, PPID, ADPRH,
MIR3960, BMP8A, TERF2, PARD3B, PRKAG2, ARL6IP5, ATP8B1, RPS16, AAMP, GPR150, C2orf68, DIS3L2, SFRP5, DPY19L2P2, FIP1L1, FLJ45079, MSL1, FHDC1, METTL26, B9D1, STRIP2, ELAPOR2, PNMA1, HSF1, R3HDM4,
ADCY2, SNORA67, PATL1, SNORD27, CTSC, LRP8, NAT9, SNORD42B, SKI, DYRK3, ALS2, SLC16A1, AMIGO2, RPL3, POLR2J4, ENHO, PCDH1, STPG2, DDX3X, HOXB5, NAPA, OAZ3, KCNK1, CDPF1, KAT2B,
NEDD4, LOC100499484, ARC, TSLIG3B, ARPC4, KBTBD7, BRD9, CHSY1, JRKL, CDHR2, SNX33, ASAH1, PSMC3IP, STX17, NKX3-1, MIR142, IL4R, LOC100130691, EPHA2, CEP85L, CFAP68, SPATA12, LYPD3, PEX7, PCK2,
MTIF2, SEC61A1, AHSP, STAG3L4, TOGARAM1, MRPL23-AS1, CKAP2, RELN, APBA1, COA1, C1orf21, HMMR, BIVM, RNF111, NUP88, KATNAL1, HELZ2, FARSA, REEP4, AP1M2, TAB2, NUCKS1, LPIN2, MINDY1, ACLY,
CMPK1, B3GALNT2, SAP25, PTGER2, FAM20C, OSBPL2, ALDH3A2, ST20-MTHFS, IGHMBP2, SLC4A11, LMAN2, SKIDA1, ELK1, FLJ42351, THAP8, GRPEL1, MYEOV, SMARCD2, ELAC1, SPG11, NEDD4L, MYO9B, PALD1, MIRLET7E, RTN4RL2,
GSTCD, SNORD37, OTUD5, DCBLD2, ALOX5, CAMK2G, SEC61G, CCDC8, LOC100289230, RGS19, ENTPD8, SOX21, SNAPC5, SNORD35A, PPP1R7, KIF16B, AKIRIN2, CAB39L, HDDC3, FRG1BP, TBC1D16, PRICKLE1, BRSK1, SLC44A2, SP9,
CCDC60, CEBPG, LINGO3, APLNR, MIER2, MTCH1, MTFR2, ERP44, MARK3, BORA, NANP, BRAT1, CDC5L, CUL4A, OSER1, CLVS1, MRPS2, LOC100507501, RBM11, MRPL50, GFOD2, LOC100131655, NR2C2, MIR3176, RNF216,
FBXO32, MRPS34, AP2M1, RSPH3, GIGYF2, TFB2M, FOXB1, OLIG2, DPEP2, PLEKHA5, TECR, LRRC28, HES1, ATP11B, ACHE, SSX7, CYB5B, COL27A1, MIMS1, TERT, PSMA1, MIR4648, GGNBP2, GMDS, NFKBIA,
EDA, CYSTM1, PCDHB12, MIR3180-4, MRPL52, EI24, P2RY8, RPS15, CTHRC1, TDRKH, PTPRT, FKBP10, PCM1, FAM50A, NUMB, TEX264, MGC45800, SKP2, DPM3, GSDME, CCL5, RAB2A, KASH5, HNRNPA1, SNORD36B,
MAP3K11, HEBP1, MRPL15, PPRC1, EGLN2, LEAP2, SUPT5H, SIL1, ARRDC2, BLOC1S2, CORO1B, PSENEN, DPF1, AMIGO1, MCOLN2, HAND1, KCTD17, PPP2CB, FBXO3, LRRC8D, HNRNPD, LAT2, LDLRAP1, TBC1D8, LZIC,
RUVBL2, LAMTOR2, PTPMT1, EIF3B, C19orf48P, SP7, LOC100130950, PLPPR5, NSUN5, APP, ICE2, GABRA4, POMP, FBXO4, THRA, JARID2, FNDC11, GALP, ADRB1, DAZL, GM2A, KEL, CENPF, GPR132, SELPLG,
NUP214, ITGA9, SPIRE2, DCTN5, ANKRD44, RMP64, AGO2, PRMT3, SLC20A2, HCFC2, ACSS2, PLCG2, MIR1224, DUS4L, PELI3, IPO11, ERCC6L2, KLK6, ELSPBP1, EIF4G1, SDHAP1, LRRC1, ARFGAP3, CCDC47, LOC100131496,
CAPN10, PRRC2C, CELF5, AURKB, HAT1, ENPP5, CNIH1, LOC100506083, FKBPL, HOXA11, DOCK8, CLIP3, IGF2-AS, IER2, FBXO15, CDCP1, PTPN2, LITAF, GGA1, PTPN11, SNRPB2, GIMAP8, TBX6, ASB1, MIR4766,
HOXD11, SLC43A3, DUT, TESK1, KLHDC7B, SUMO1, ANP32E, NDUFB9, PLA2G7, MMP16, HACD1, HOXB13, BMP1, EPHA3, FANCA, ANTKMT, ARL6IP6, ZBED8L, OXNAD1, NSMCE3, MIR4674, CACNA1E, KCNE1, RP9P, RAB7A,
PPP6R1, GPR137, CETN3, SOCS1, GUCY1B1, MIA, CSRNP2, AANAT, CYP51A1, GPR55, NUP160, RAD21, BATF2, SLC10A7, DDI2, ARL6IP1, GSTO1, PSMD8, CRY2, E2F6, NDUFA6, STK25, HP1BP3, CAP1, RBM14,
APOB, PRMT1, SPMAP2, BMF, SCARB2, SARM1, SPART-AS1, EAF1, SAMD1, GPT, MYO1B, GATAD2B, H3C1, BICD2, TIMCC, CLPSL2, ANXA9, ARL5A, SNTA1, DDX19B, GSDMD, GUF1, BBS5, PFN1, HCN3,
MIR1228, MYDGF, GPRASP2, DNAJC24, CDHR1, RPP25, NOL9, BAHD1, EFHC2, CYP2U1, NDUFB7, SCN8A, MPI, NPRL3, GPBP1L1, ADM2, PLSCR1, IP6K1, CDC42BPA, NUCB1, FEM1C, MKRN1, HACL2, GGCT, PAFAH2,
BASP1-AS1, NABP2, SEM1, TBC1D10B, SESN2, IGF2R, ARID4B, DHTKD1, FAM161B, RSRP1, BAG2, NRADDP, MECP2, GABPB2, CCT4, FAM50B, VCF1, PSMB1, WHRN, IMPA2, CAPG, FOXH1, PSMD1, NCAPH2, KIDINS220,
HELQ, CALB2, GOLGA2, HOXC10, ETV4, ADGRB2, MRPS9, C16orf54, ANAPC2, CHST2, ADAMTSL5, EPHA1, AP4M1, CISH, SLC35A4, MELTF, MTREX, NFKBID, GUK1, BMS1, ECE1, ANKRD28, AP3B2, ONECUT2, DUSP22,
MIS18BP1, LINC02902, DBI, ADGRB1, SNX9, LIN7C, SOWAHC, ACADS, SPRY3, PRR5-ARHGAP8, PNPO, RNASEK-C17orf49, LRRC56, PAM, LIAS, PCNX3, LYSMD1, CCDC77, ABTB3, KIAA1958, CAPN15, TBC1D24, SFN, ATG3, MIR23AHG,
CEP41, LOC256880, SVOP, CDIP1, CTIF, RRP15, CCDC169-SOHLH2, E2F5, NUDT14, SNORD105B, NDC80, RNASEH2A, CYB5R3, RNF151, MRTO4, RBM25, CLPX, HBEGF, KLHL22, KHK, FEZ2, RPL39L, MIR153-1, PTPRK, ATP5MG,
LUZP1, OGDH, MAP2K7, ELMOD1, GPR20, PLPPR4, OSBPL8, GRHPR, CHCHD5, KCNJ8, RPS4Y1, GNPAT, HCG18, PHLDA2, TBC1D31, FARP1, SP8, MFGE8, C10orf67, PPP1R3B, DBF4B, FAM241A, SF3B2, ADD3, KCND1,
DMRT3, NFYC, POLR2E, FSAF1, SMPD2, FAT1, ADGRE2, ANPEP, STK38L, NVL, SLFN11, FAM219B, RFC4, SNORA10, SEMA4F, FAT2, NOL10, NUFIP2, PPARD, CANX, FUT9, SGSM1, EIF3A, MIR195, LGALS1,
GPRIN3, MIR203B, DKFZP434J0226, MIR210, NDFIP2, SLC37A2, ATF6B, GRM7, RASL11B, PDE3A, TCF7L1, LINC00466, AGPAT2, H4C13, GABRE, ASAH2B, ADAM3A, AKAP13, HJURP, RIPOR3, PES1, PPP1R15A, MT2A, LIN54, GRIPAP1,
RPL21P28, CREB3L2, SMG6, CD3G, CDK17, NHS, MAIP1, PDE4DIP, EMC10, PSMD9, CEP68, AUH, KIAA1328, JUP, SMNDC1, CA5BP1, ACTR3B, PTCH1, KCNH3, DHDDS, HSPB7, SPATA7, STK17A, CLDN23, SHANK3,
LYSMD2, BCL2L1, DGKA, FHIP2A, KHDC1, MAML3, CIC, LINC02693, CEP57, STPG1, GEMIN4, MIR302B, GOLGA3, CD151, LOC654342, POLR1A, PARN, NOP56, MTG2, BBS12, PCNA, PSTPIP2, FAAP20, BCR, MRPS18C,
SIRT2, EMB, SLBP, FAM86C1P, SNORD24, MIR130A, MRPL2, LOC643542, HCG11, OAF, CKS2, PRKAA1, SAXO4, AHNAK, ICAM2, C1orf54, SIAH2, RRAGD, ABCC5, KCTD13, GNB4, PEX6, STRN, RAB34, CREB1,
NDUFB4, RCAN2, CASKIN1, PAIP2B, SNAI1, CSK, MAPK8IP1, TESC, KLHL20, CD177, FLJ22184, HSPA13, PM20D2, CTDSP1, CACNA1G, JPX, LIG3, MIR4434, DGUOK, MAP7D1, PTDSS2, DCUN1D4, DNMT3L, MIR3193, SECISBP2L,
ABCB4, LOC257396, PLAU, COPS4, PKNOX1, ARSJ, PDIA3, NEIL1, TBC1D1, SYVN1, MAP3K12, HES3, TBC1D25, MIR4469, ATP5F1A, CXCL2, ELL2, ARIH1, NEAT1, KRT9, DAP3, DPH5, GLS, IQSEC1, MEAF6,
CYP46A1, HADHA, GSTP1, CAMK2D, VIRMA, P4HA1, ITM2A, STK32C, AHCYL1, FTSJ3, CXCL3, C1orf52, PGM3, IRF1, NBL1, IL13, CD37, DCDC1, MIS18A, LILRB3, DESI1, MIR34C, PITHD1, CDC37L1, EMP3,
RRAGA, TEX2, HHIP, CREG1, CLSTN1, GEN1, SLC17A5, SNRPB, ETF1, PRSS42P, NAF1, CHAC2, HDAC4, SOST, AKR7A2, PLPBP, SELENOK, PLIN3, ARL1, NEURL4, FKBP7, SNX30, POT1, PAFAH1B1, MLXIPL,
PLEKHG4, ERC1, HOXD1, MPLKIP, MCM7, GTF3C5, FAM114A2, NR3C1, ATP5MF, HOOK3, BNIP2, ABHD14B, DPYSL4, C1orf210, NME1-NME2, HSP90AB1, HBM, CEBPB, GAGE12F, H3C14, NLGN1, RECQL5, AGER, DHX38, CAMK2B,
RFT1, MMEL1, H2BC26, MSMO1, SNORA52, KRT1, GMEB2, RENBP, GTF2I, RPS8, INTS13, MIR548N, CLBA1, CCSAP, HERPUD2, RBBP5, SIRT3, NOS1AP, DNAJA3, CYP4F3, GOT1, SLC1A5, RABEPK, STX1A, SNHG5,
DDX55, ROR2, CDK2, SEZ6, AVPR2, ARIH2, MIA3, CCNT1, ELAVL1, ADCK2, FBXL15, PIGL, COA5, NGFR, LNPK, BEND6, DDHD2, HHEX, HSPA5, JDP2, POLR2B, CYLD, MTAP, APOC2, MBTPS2,
ANKRD30BL, RAB22A, SRD5A3, GNG10, TAF1B, ZNG1E, PHC3, BECN1, NOL3, FEV, CEP20, BCAP29, TEX30, SFTA3, CEP120, CDH17, H2AC11, ANAPC13, AHI1-DT, NR3C2, ROBO2, EML2, THAP5, DOK3, CCDC88A,
CCDC39, IPMK, SV2C, KCNJ10, MIR3913-1, KRTAP5-5, RHBDF1, TFPT, SPCS1, MRPL38, EIF5, POMT1, CAPZA1, MIR199B, MXRA7, CD1D, IGF1R, RUFY1, DPY19L2P3, DNAAF3, HDAC11, KIAA0232, HDAC3, RWDD2A, NONO,
CARMIL2, MIA2, SCN3B, GPR85, PRKAB1, DEPDC7, JAK1, CXCR3, LOC645513, CEP63, AGTRAP, RAD17, NOPCHAP1, NT5C3B, MAST4, PSMD2, MARS2, MEX3D, NEO1, SEC22C, DHCR24, AKAP1, PTPA, G0S2, GGN,
PYGB, SH2D5, FZR1, ABITRAM, SLC8A2, KIF18A, AVIL, SUDS3, LOC100506585, PA2G4, C1QL1, SLC2A5, CRAMP1, ALG1, RPS25, CYP26B1, MIR30B, AK7, KIF5B, H2AC19, RANGRF, ATP9B, SLC9A7P1, SH2B3, CBFB,
CHURC1, PRSS12, RUSF1, DTX3L, SGSM2, MOSPD3, SV2B, COPS9, PLCB2, IRAK1BP1, LURAP1, SLC16A6, CCDC137, FCMR, RPL23AP53, ADARB1, MRM2, PPP6R2, NCOA6, LYN, STAT2, MLLT6, FBXO21, ATR, EIF2S1,
DGCR8, SEPTIN1, SARS1, NDUFS2, ARHGEF19, EGR1, STAT4, FEM1A, PPME1, B3GAT2, PRDM8, HASPIN, ALCAM, TEX22, GFER, OCA2, FOXA3, KLK13, MYO5B, AGPAT1, IRS2, FAM171B, OSBPL10, LRRC46, SUMO2,
LEPROTL1, SEC63, GRB7, SFT2D1, GBE1, STX1B, DYRK2, NDUFV3, EMD, ST7, GLRX3, CDON, RRN3, LOC100131691, DCBLD1, DYNC1I1, TEPSIN, COX14, CCT8, PRIMPOL, HTR7P1, DNM3, DCTN6, HEXIM2, PTAR1,
KRT19, OCEL1, ATXN1L, IARS2, TLCD3A, PTBP1, MMP25, SHANK1, CCDC12, MIR3198-2, MBD1, IGSF9B, CYP1B1, PRSS22, CYFIP1, HYOU1, H4C12, CRTC2, GLB1L2, LANCL2, KHDRBS3, ARHGEF39, HCN2, RDX, OSBPL5,
RASAL2, FAS, CDH3, COA7, GPRC5B, RAPGEF6, ATF4, LSM11, CELA1, BAGE5, LCN2, EFHC1, SLC7A11, ACTA2, ARHGAP19-SLIT1, CDK10, SMUG1, ABHD10, EPC1, EML6, HPCA, MSTO2P, SPPL2A, PPP1R13L, LOC286238,
ARFGEF2, CCNL1, ENTPD3, SDHA, LILRB1, PHF21B, CAMP, SDR39U1, ALG10, MZT2B, ANGPTL4, LACTB, CYC1, CALCOCO1, SLC17A7, CINP, IRAK2, PHF12, PLK3, IRX5, ASTN1, GINS3, NECAP1, CELSR3, MGAT4B,
CDC25B, C14orf39, RALBP1, GDF7, RPL27A, LOC100507250, NKAPP1, PTPRU, MIR4488, KCTD21, DHX36, PJA2, F11R, ARPC5, RAB23, ST20, CELF1, PFN4, NUP107, KCNN3, DTWD1, KHDRBS1, PIAS2, POU3F2, SPRYD4,
TMEM277P, LY75-CD302, CTDNEP1, HLCS, CASC3, ADAM9, CAMKK2, MINDY4, CENPT, AGBL4, H2AC25, FECH, FOXM1, CHP1, GNRHR2, CCDC74B, ERP29, HIRIP3, CPNE9, RRP9, ELL, SAMD11, CEP250, CBX6, MAK,
NOA1, MTDH, ARHGAP10, SLC2A13, MIR661, APOL1, DYNC1LI1, RAB31, SEC11A, PRKAR1B, FNDC5, HNRNPL, HMX2, TBC1D14, MOAP1, GGA3, KCTD15, PYCR3, PPM1D, KLF11, PPP2CA, ANGEL1, ACAP3, ALPP, TBC1D30,
KLHL17, FBXO28, CHPT1, LRRC8B, PPM1J, NAA80, GARS1, SACM1L, DCLK2, BEST2, ADORA2A-AS1, DOT1L, CXXC4, JUND, BATF3, RARRES2, DNAL4, MED4, DEPDC1, HSPA4, LOC285484, HIGD2B, PSEN1, STMN1, C5orf15,
GALM, GABARAPL1, BST2, CCDC38, RPL24, APOBEC3B, NDUFAF1, GSK3A, FOXRED2, KCNH4, MRPL30, C19orf44, INCENP, CCDC154, CHCHD2, SHB, PSMB6, H3P6, AP1S3, RSPH1, DNAAF6, FAM135A, PBDC1, TFAP2C, GCLM,
MIR2110, DBNDD1, PRPF39, C1QC, ACVR1B, FBH1, KLHL28, ARHGEF17, MLST8, DMAP1, CRACR2A, ICA1, GTF2F1, PARP8, FBXL9P, SPMIP4, FBXO45, TCF7L2, CD68, CLEC16A, ATXN7L1, SMTN, SS18, EEF1DP3, GAK,
LOC100288846, ACKR1, PSMG1, STARD7, OPTN, LRRC45, LPAR2, CROCCP3, NMNAT2, CLCN2, NFKBIL1, PTPRM, ATRX, CCNT2, NR2F1, MTHFS, PPIG, EIF1AX, TGM2, PARP6, BAIAP2L1, FUT4, ALDH2, LY86, IL17C,
FAM117B, MUCL3, C1orf198, MRPS10, FERMT3, IL17B, STAMBPL1, TCF3, DRAP1, CNOT11, CCNK, MNX1, FAM24B, TEP1, ERCC2, SCAI, R3HCC1L, SMARCA5, EFCAB14, C3orf18, SLC4A10, CYFIP2, RRS1, MIR33A, CMTM5,
POLR2C, NSMCE4A, RPL30, GAGE2E, SERPINB6, RCCD1, DUSP11, SAAL1, GFM2, RAB3GAP1, DNAJC22, RPS4X, PDGFA, SFXN2, SMIM9, COL12A1, PPP2R2C, SS18L2, MECR, HOXC8, ADD2, BOD1, COQ8B, DNAJB12, SLC35E1,
HERC3, LRRC10B, MAPK4, SNORD58A, MYCNOS, RMDN3, SFPQ, RPL17, MIR4466, CLUL1, SEC24D, MIR196A1, PROCA1, LACC1, EHD4, MIR3202-1, MANEAL, SNX3, ARL16, SAP18, CELF6, HSPB9, LPO, CST6, MON2,
COL1A1, ERCC5, AGO1, PSMB10, PSD, SLC37A3, DVL2, LRTM2, THEMIS2, ATPAF2, NDUFB11, ATRAID, GNAQ, SIPA1, TBCA, SFTPC, SLC12A6, STAT6, GPAT4, CSTF1, SBK2, FAM221B, CRLF2, EEF1AKMT3, FGFR3,
NUP85, PCED1B, PARP1, TBC1D10A, STARD5, MLH3, OARD1, PPP4R1, SCRN2, ADAD2, MIR612, EXOSC7, MCMDC2, SRPK2, PTPDC1, DNAAF19, NHLH1, ALDH1B1, DNALI1, MAPKAPK5-AS1, ARF5, DCAF10, SPRY4, GPSM2, FBXO39,
PTPN9, MCEMP1, RTKN, ISOC1, LTBR, SEC16A, CIAO3, MIR3940, MED25, DDX39A, FGF5, RNF10, IVD, GPR142, BCLAF1, ACSS3, HOXA1, SHPK, APPL2, ARL2-SNX15, IREB2, TDRD5, COX10, ANKRD26, GAGE4,
MECOM, SYS1-DBNDD2, PHAF1, RNF24, RCN3, FDXR, PPP4R4, BSN, DYNLL1, MTHFD1, FCHO1, P4HB, MED6, IGF2, NUTF2, ITPRIPL2, FLVCR1, LRIG1, PAGE1, MSL3B, PDLIM3, RRP1B, OVOL1, BANK1, MARCHF2,
PELI2, BCL6B, SKA2, SHBG, NFE2, SLC35F5, MNMIP1, KCNQ5, GZMM, HLA-DRB5, LOC647323, CCT6A, DPM2, ACOT13, ANKRD9, FAM174A, ABTB1, MTHFD2L, METTL25, PRIMA1, HOXB1, MIR135B, GALNT11, JMY, ARNT2,
MRAP2, PRKCH, SLC66A3, LOC100507634, MIR4449, LIPT2, SCCPDH, IL22RA2, GPR108, PIEZO1, GPX5, PTK6, INPP5B, H3C4, CHRNG, SRMS, DCP1A, AMZ2, RASGEF1C, SDF2L1, THNSL1, ATP8A2, ICE1, NUDT16L1, HAS1,
GALK1, CALHM2, PTGR1, FGF8, LSM12, POLM, CMC1, ATF1, PDHA1, C2CD3, DDX23, RABAC1, RNF19A, MRPS5, PSMC1, EXOC7, OLA1, DHX9, BBOF1, FOXL2, LOC554223, MED8, SMAGP, LNX2, TGIF2,
GPR137B, DENND1B, CIAO2A, PNRC1, HNRNPU, DOLK, CYP2A6, AURKA, DCLRE1C, MGAT5B, MAN1A2, H2AC12, ATP9A, AKT2, RSPO2, MBD2, MRPL9, GNG13, ID3, MIR320E, APLP1, PPARGC1B, RNU4ATAC, ANTXR2, SECTM1,
SMCR8, ATF6, BORCS6, NOP10, NECAP2, GMCL1, CCDC142, PPP1CC, TEN1, MIR4301, BRMS1L, RFTN1, EFR3A, SNIP1, NUDT6, CRIP2, SESN1, ATG16L2, BORCS8-MEF2B, IDH2, MIR3143, DNAJB2, HMGA1, NDUFB10, BBLN,
MEN1, METRNL, ST8SIA4, RIC8B, SECISBP2, EPM2A, COPS7A, LBX2, DOLPP1, LRP5, ACAA2, ESAM, NHEJ1, CD19, PIM3, KCND2, DLL4, FBXL6, NOL7, SFXN1, MICOS13, MATN2, KLHDC1, SRSF1, PIEZO2,
LOC100288911, NPLOC4, PPP1R1B, PTPRCAP, NANOS1, LINC00115, RBL1, ST3GAL1, ARL4A, PNCK, SDF4, NISCH, PMEL, BICD1, ECPAS, FOXF2, GPN1, PSMG2, IGF2BP1, MAD2L1BP, RAI2, CTXN1, KCNJ5, NOXO1, PCTP,
MRPL4, TBX5, BROX, MARCHF5, PGM1, HCG25, PTPRJ, SEMA3C, VPS35L, ATP2A3, LOC283332, ALKBH7, PHYHIP, NBEAL1, TANGO2, SNORA17A, MIR4649, RPL23, CMTM3, INO80C, RNF146, ANP32B, CEP95, CDC25A, CYB5D1,
PTBP3, RNF170, KLF3, GADD45G, CAPN1, DDX20, CLASP1, LTA4H, SMPD1, S100A4, PIGQ, DRG2, GALNT16, RPL31, FST, FGFR1OP2, FHOD1, PDCD6, PLOD3, MIR4795, DNAJC9, RBM4B, SUGT1, SLC7A5P2, SPG7,
SUSD6, HCST, LGALSL, UQCC6, LOC100630923, MTERF1, ENTPD2, FIRRM, SUB1, TIGD1, MIR92B, C20orf204, KREMEN2, BPHL, SENP1, SNORD104, ICAM5, TSPOAP1, DIP2A, EDEM3, RNF182, HMGB3, PKM, SNORD61, HPDL,
CNNM1, MDN1, CD200R1, ELMO1, MSRB2, BUB3, TBX3, KBTBD6, MAD1L1, EPHB4, CELSR2, SEMA6B, POLD3, LOC440700, BRCC3, COQ7, KCNQ2, HS3ST3B1, CD14, ABCA7, SCMH1, BTBD17, SDHAP3, STXBP5, NADK2,
ART1, SHKBP1, CS, DUSP6, LINS1, RAB9A, PORCN, CKB, HAS2-AS1, AP3S2, EEA1, C10orf71, CCDC157, RNF114, SMIM7, PAXIP1, CAPZA2, NOTUM, NDEL1, IMPA1, LUC7L3, MIR4289, RAB5A, ARCN1, MIR1343,
IGFBP1, SPAG1, SYNGR2, SRCIN1, MIR21, MRTFB, C10orf95, MIR449C, CDK12, MSRB3, GLOD4, TCF7, SSBP2, LOC728175, MIR1253, DDN, PEX26, TFPI2, CAT, CATSPERZ, DBNDD2, OR7G1, INTS7, MARF1, MUM1,
HADHB, MLLT1, SNTG2, PCNT, MRPL18, B3GAT1, GTF3C1, CHCHD10, GCC2, HID1, TFAM, NAA38, FOXD2, IRGM, NDUFAF4, CDCA4, TECPR1, DUSP5, QARS, B3GNT3, FBXO30, PLXNA2, DNAJC9-AS1, SEC14L5, SYT17,
CFAP300, SCAMP2, MRAS, GALNT14, NINL, PRMT2IP, IRF8, SCRT1, PYGL, L3MBTL3, ANKRD37, AIFM1, ARMH3, PELI1, NCKAP1, SHROOM2, GSE1, LRRC8C, AQP10, COG1, NAP1L1, DCUN1D1, ELMO2, LINC02870, GALK2,
CMTM4, MAF1, PMS2P5, ACTL6A, CD69, LOC100133091, FXR2, CHD6, LAMB2, SORCS1, SYN1, NSDHL, BTAF1, LOC100507156, MIGA2, MED19, RAB8B, OCIAD2, CMYA5, PRKAR2B, LAG3, SLC60A1, ILK, ADGRB3, RBM28,
TAOK1, RGS12, SNX18, KCNQ1, PTPRD, PRKACB, ALG14, CACNA1H, C1QTNF6, ATIC, SACK1F, PKIA, RASSF7, NPEPPS, ECHDC3, NIPSNAP2, GNB1L, RPL23AP82, CTNNA1, INPP5A, SLC35A3, SLC16A5, CPLX3, MIR636, KCTD2,
NINJ1, CD63, MPHOSPH8, FAM8A1, COMMD3, B9D2, MKKS, CPEB4, H2AC8, RFPL4B, NPTX1, LOC100505549, SNORA80B, COPG2, TALDO1, SPTBN5, MCOLN3, SLC12A4, C9orf50, GPRC5C, CHST15, RABGAP1, PLCXD1, SLC48A1, ITPRID2,
FBXO22, MAOB, SPRYD3, DNAJC8, MCTP1, MCRIP2, DSTN, KCNAB2, SNF8, AFG3L1P, TFAP2A, SMIM3, APLP2, C9orf43, COL16A1, DYNC2H1, DNAJB14, FGF3, PAX6-AS1, SKA3, SMG1, EPHA7, DMXL1, FUS, PRRG2,
FBXO33, PTPN1, C2CD5, DKFZP434A062, EPCIP-AS1, HSPB6, GLUL, FAM167B, ID1, THAP10, ST13, IRAG1-AS1, ERAP1, DRAM1, GCM2, LRRC27, PRSS21, SPIN4, CIP2A, CYRIB, ANKRD24, CNR2, STAT3, TDRD10, CEP43,
CD276, ABRACL, SCARNA13, PHF1, LRP10, ANKRD18DP, DIPK2A, FBXL20, NRIP1, ANO6, SLC27A3, LDLRAD3, DAB2, PLLP, CARD8, BEAN1, DNTTIP1, CDH22, CUL2, PLEKHM3, SH3BGRL2, COX5B, RNF207, GLIPR1L1, ARF6,
OTUD6A, KCTD12, ST8SIA6, SPAG4, TFCP2, CCDC110, FMNL3, CFAP210, KRT8, CEP57L1, SLC30A4, PCBP4, NPPB, RUSC1-AS1, LOC148413, PHF6, RABGEF1, SP5, GCC1, HPRT1, PSMD5, KLC3, NEFH, PDZD9, C1orf115,
CNTNAP1, PFKFB3, SYP, INPP5D, NUMBL, CHTOP, ITGB4, CDK5RAP3, CEACAM18, NPHP3, COX5A, GABPA, SOX10, EIF4E3, CFAP46, NKD2, RASA3, ADAMTS3, EXOC3L2, FOXK2, SORD, SH3BP1, PHF19, ATPAF1, CSNK1G2-AS1,
PPP1R37, PAK1, CCDC169, STOML2, ACRBP, MEIS3, HSBP1L1, GAL3ST4, TBC1D19, NAXE, EIF3M, PLEKHH3, FDX1, C11orf68, LRRC4, DUSP28, LOC646903, MPL, SAT1, PISD, CCNH, SCN4B, MSH6, LPP-AS2, ABCC12,
SNHG20, SQLE, SERPINB1, MIR548H2, CBLL1, GRID1, GPCPD1, PCGF1, SEMA4C, KHDC1L, MIR4505, ITFG1, AKR1B1, MARCHF11, KDM7A, MMP23B, SLC25A20, PRDM10, HPS1, HSD17B14, PLS1, MIX23, SMYD3, SSBP3, EXOC3-AS1,
OR4D1, NUP43, MPP2, SMC5, ADAT3, MAP1B, PSMC4, SLC25A46, RFC2, ADNP2, ACTR10, CHRNB2, KRABD4, HAUS4, LOC100132891, JADE1, COX19, DUSP14, E2F2, GIT1, PCDH9, POP4, NYAP1, KEAP1, APBA3,
PIK3CD, BRPF1, SUFU, MLC1, CCDC22, DENND1A, LOC728743, SLC25A37, LINC00471, MYL5, EBNA1BP2, SEC14L4, SLC38A9, DSG2, MRPS15, SNX4, AKT1, PPP1R3D, PTCD1, SDCBP, AARD, PLEKHA2, KLHDC2, RELT, GAGE5,
CCZ1, P2RX4, RRP8, CNPPD1, GPR157, CDS2, HLTF, FAM174C, PRRT1, TBC1D13, LBR, LSS, MAGI1, PLEC, MIR4659A, SLC44A1, MAB21L1, NDUFAF2, HSPG2, ERICH6B, PDPR, KANK3, LRRC47, DMXL2, SEC23IP,
CHAF1A, NTMT1, FAM89A, CHST7, SERPINA3, RPLP0, GATAD1, GPR27, SSRP1, SNX19, TCIRG1, MORC3, FBXO17, LINC00160, LOC652276, LENG8, PRR7, ACKR3, PRP4K, PPM1K, C3orf62, KDM5A, MIR429, ST8SIA5, NEDD1,
MIR4522, BTRC, STXBP5L, CUX2, METTL9, CTNNBL1, C2orf42, HLA-H, ANGEL2, PROS1, ACOT8, IER5L, NSL1, DROSHA, C1R, IRX4, THOC5, PTDSS1, CNOT6, DLX2, PIGO, M1AP, ATG7, FBXO6, F10,
ACBD3, MEIS2, PDCD2, LOC100499194, PCCB, CRLF3, PLCD1, IL17RE, EFNA1, PRKN, POLI, SLC16A3, GIMAP5, MIS12, SF3B3, FOXJ2, SNORD88B, PTPN7, GATA2, PLD4, CFAP57, HMGN4, NPHP3-ACAD11, NDUFC2-KCTD14, DPPA4,
TDRD12, GAS2L1, NLE1, TAF1, SNHG12, CELSR1, KCNQ4, COQ4, CDKN2B-AS1, NARF, SCN9A, PRCD, POLR2G, REPIN1, NFKBIB, CCDC146, INTS15, LOC100507377, OR51B5, CEBPA, CHRAC1, MIR125A, NUDT15, ARHGAP29, BIRC7,
GIT2, MIR3677, BFAR, IGFBP3, CD47, PNN, SLC39A3, PIGF, MMGT1, IL17RC, CRTC3, SLC15A4, CNOT7, NXNL2, INPP1, MRPL39, CHTF18, AMOTL2, MICALL2, TEFM, SEMA3F, FLJ37035, RAB43, CAMSAP2, SPRY2,
ITGB5, STN1, FOXJ3, SGO2, OCIAD1, KRT18, CARF, LARP6, CMTM6, LOC283710, ACOX3, SCNN1A, TESK2, HMGXB3, SAMD14, SPECC1L, LOC100289361, RASA2, CYB561, SOX9, CDC42BPB, THOC7, RIC8A, LOC81691, SRP68,
MIR639, SLC25A4, ELMOD3, H2BC10, COPE, ST3GAL6, PRPSAP1, FBXW2, ROMO1, SLC50A1, FUCA2, SLC31A1, MAP2, CLIP4, CNTNAP5, RBFA, NABP1, MIR3173, RBCK1, GALNT12, P2RX2, PBX4, TBC1D5, AK1, SORL1,
PGGT1B, TCP11L1, JPT2, CYTH1, ENGASE, SS18L1, GTF2IRD2B, INF2, COQ9, SIT1, MTMR2, COX17, NFATC2IP, PIAS4, PTGES2, SYT12, KAZALD1, DAPK3, PHRF1, TSLIG2, GMFB, PCSK4, PARP10, POLR1G, FLCN,
B3GALT6, IRX3, HDHD5-AS1, DTNA, MLX, ASB6, BCL2L12, MAPK14, RFNG, MYL4, KLF7, PCMTD2, LOC202181, RAB13, SNORA44, MIR1915HG, BRI3, RPAIN, CDK5, CPAP, SPC25, SNORD55, NDUFB6, ANO3, KCTD11,
PUS1, PRSS27, EIF4B, ELOVL2, RASGEF1A, MIR27A, NFKB1, IDH3G, CYP4V2, RPL7A, IL17RD, DLST, FAM120C, PNPLA5, B3GALT4, NR4A3, KDF1, FAM53B, BNC2, MCM2, ASCC1, NME1, FNDC3A, GNPTG, NFX1,
RNF7, OSGIN1, MIR658, DBP, SMARCB1, MIR670, NGEF, EIF4EBP1, MZT1, NSRP1, MYPN, LONRF3, DACT3, CALY, RNASET2, SNORD54, LINC01547, SSH1, MB21D2, CCK, AK9, GMIP, MCOLN1, SAP130, MEPCE,
SURF1, ITPA, DEDD, BAD, KLHL27, MIR564, PHPT1, STX3, SPTSSB, NAGLU, CTU1, ETNK2, NEUROG2, SERPINA1, H2BC11, RNF223, SUCO, MET, MORN1, MIR618, FNBP1, MIR23A, DHX34, PAN3-AS1, FNDC3B,
SSBP4, GDAP1, ANKRD52, H2AC15, MTSS2, KCNH5, P2RX6, CLDN12, GUSBP2, LPGAT1, MSH2, ADIG, FOXG1, KCNJ11, AMOTL1, CPLANE2, C9orf85, MDM2, PARL, CKAP4, ABHD13, OTUB1, DLGAP5, DUSP15, PDLIM1,
P4HTM, NTN1, CAMK2N1, ENO1-AS1, TBXAS1, SLC25A18, CDKN1C, RNF144A, ARF1, E2F3, SKIL, TACC3, DGCR2, PARD6B, EIF4E1B, DSCC1, FAM47E-STBD1, PPIL1, S100A5, RBM12, GNAS-AS1, DENND4B, TIAL1, RPS6KA5, CBX2,
CR2, BAX, SLC35C1, KDM2A, NMB, FRS3, ALKBH6, RAI14, SLC6A6, ACCS, CHRNA4, PHF14, ARMH4, ABI2, DACT1, MTIF3, SRP14, SH3GL2, PRDX1, MXD1, CTDSPL2, RIOX2, TAF12, EMILIN1, EYA3,
CSNK2A1, ITGB1BP1, SETD1A, RTBDN, FBXW4P1, LUC7L2, NT5DC3, SNX2, KAT6A, VMA22, TBC1D17, SSH3, NOL11, AIMP1, DLG2, HCFC1, ITGAV, RSRC1, FAM168B, LOC100131564, PLOD1, PCOLCE, RGL3, SUGCT, EBI3,
PCSK5, CCDC92, ANXA4, HVCN1, BMS1P4, SYT13, SNORD45A, EGOT, S100A1, RUSC2, DCTPP1, SLC39A11, MIR4252, FLNB, ADH5, DICER1-AS1, PGAM5, ALG3, CARNS1, NUDC, SFXN4, MIR3188, CCNG2, PALS2, ATF7IP2
